# primordial germ cell migration

Organism: Homo sapiens
Source: Gene Ontology annotations
Aspect: biological process
Evidence codes: IEA electronic annotation; ISS sequence or structural similarity

The orderly movement of a cell specialized to produce haploid gametes through the embryo from its site of production to the place where the gonads will form.

Genes annotated directly (3):
- CXADR (CXADR cell adhesion molecule): involved in, ISS
- KIT (KIT proto-oncogene, receptor tyrosine kinase): involved in, IEA
- TGFBR1 (transforming growth factor beta receptor 1): involved in, ISS

Identifier: GO:0008354
Synonyms: embryonic germ cell migration
Parent terms: is a cell migration; part of gamete generation
